Compound: IBOGAINE
Species: Homo sapiens
Database: Probes & Drugs

Targets (11):
- CHRNA3 (cholinergic receptor nicotinic alpha 3 subunit): cellular pActivity 6.66
- CHRNA4 (cholinergic receptor nicotinic alpha 4 subunit): cellular pActivity 6.0
- CHRNB2 (cholinergic receptor nicotinic beta 2 subunit): cellular pActivity 6.0
- CHRNB4 (cholinergic receptor nicotinic beta 4 subunit): cellular pActivity 6.66
- KCNH2 (potassium voltage-gated channel subfamily H member 2): biochemical pActivity 5.39
- OPRK1 (opioid receptor kappa 1): biochemical pActivity 8.66
- OPRM1 (opioid receptor mu 1): biochemical pActivity 8.7
- SIGMAR1 (sigma receptor chaperone 1): biochemical pActivity 5.03
- SLC18A2 (solute carrier family 18 member A2): cellular pActivity 5.4
- SLC6A4 (solute carrier family 6 member 4): inhibitor; biochemical pActivity 6.3; cellular pActivity 6.3
- TMEM97 (transmembrane protein 97): biochemical pActivity 7.04
